Organism: Homo sapiens
Source: Harmonizome dataset HMDB Metabolites of Enzymes
Set type: metabolite
Association: protein-metabolite associations by manual literature curation
Measurement: association by literature curation

Genes (34):
APOE, CD36, LIPA, APOC3, LPL, LIPF, CPT1B, CETP, APOB, APOA5, PNLIPRP2, PNPLA3, MOGAT1, PNLIPRP1, MGLL, DGAT2, CPT2, APOA4, MOGAT2, P4HB, DGAT1, PNPLA4, LIPG, LIPC, MOGAT3,
CEL, CPT1A, CES1, PLB1, PNLIP, LIPE, MTTP, SLC27A1, APOA1

Set: TG(15:0/18:4(6Z,9Z,12Z,15Z)/20:4(5Z,8Z,11Z,14Z))
Link: http://www.hmdb.ca/metabolites/HMDB43674
